constitutive protein ectodomain proteolysis
Mus musculus, Gene Ontology annotations

The proteolytic cleavage of transmembrane proteins and release of their ectodomain that occurs constantly, regardless of environmental conditions or demands.

Identifier: GO:0051089
Parent terms: is a membrane protein ectodomain proteolysis
Aspect: biological process
Evidence codes: IEA electronic annotation; ISO sequence orthology

Genes annotated directly (1):
- Adam10 (a disintegrin and metallopeptidase domain 10): involved in, IEA; ISO
